# aspartyl-tRNA aminoacylation

Organism: Sus scrofa
Source: Gene Ontology annotations
Aspect: biological process
Evidence codes: IBA biological aspect of ancestor; IEA electronic annotation

The process of coupling aspartate to aspartyl-tRNA, catalyzed by aspartyl-tRNA synthetase. The aspartyl-tRNA synthetase is a class-II synthetase. The activated amino acid is transferred to the 3'-OH group of an aspartic acid accetping tRNA.

Genes annotated directly (1):
- DARS1 (aspartyl-tRNA synthetase 1): involved in, IEA; IBA

Identifier: GO:0006422
Parent terms: is a tRNA aminoacylation for protein translation
